Organism: Homo sapiens
Source: Harmonizome
Gene-disease associations sourced from curated repositories, GWAS catalogues, animal models and the scientific literature

## Chronic Anterior Uveitis
Genes: IL1A, MIF

## Dandy-Walker Syndrome, Familial
Genes: FOXC1

## Narrow Foramen Obturatorium
Genes: CAV1, CCN2, CCR6, HLA-DRB1, IRF5, KIAA0319L

## Sinoatrial Block
Disturbance in the atrial activation that is caused by transient failure of impulse conduction from the sinoatrial node to the cardiac atria. (Human Phenotype Ontology, HP_0012723)
Genes: LMNA

## Congenital Corneal Opacity
Genes: SMO

## Transient Hypoparathyroidism
Genes: GDF1, PPP1R13L, PTH, RNH1, SHC3

## Bleeding Esophageal Varices
Genes: F2, GABBR2, SST

## Bicoronal Craniosynostosis
Genes: FGFR3

## Linear Verrucous Epidermal Nevus
Genes: FGFR3, HRAS, KRAS, NRAS, PIK3CA

## Cardiac Fibroma
A fibroma of the heart. (Human Phenotype Ontology, HP_0010617)
Genes: CTNNB1, PTCH1, PTCH2, SUFU

## Addisonian Crisis
Genes: AAAS, NR0B1, NR3C1, STAR

## Cholinergic Urticaria
An urticaria induced by sweating. (Human Disease Ontology, DOID_14443)
Genes: CEACAM5, CLEC10A, MGLL, SERPINA3

## Abnormal Foot Bone Ossification
An abnormality of the formation and mineralization of any bone of the skeleton of foot. (Human Phenotype Ontology, HP_0010675)
Genes: FLNA, LBR, TRIP11

## Uroporphyrinogen Decarboxylase Deficiency
Genes: UROD

## Extraoral Halitosis Due To Methanethiol Oxidase Deficiency
Genes: SELENBP1

## Familial Chondrocalcinosis
Genes: ANKH

## Vacterl Association, X-Linked, With Or Without Hydrocephalus
Genes: FANCB, ZIC3

## Corneal Guttata
Corneal guttata are droplet-like accumulations of non-banded collagen on the posterior surface of Descemet's membrane. The presence of focal thickenings of Descemet's membrane histologically named guttae. Cornea guttata can be easily diagnosed in vivo and ex vivo by means of specular microscopy as it gives dark areas where no endothelial cells are visible. (Human Phenotype Ontology, HP_0012038)
Genes: COL8A2, PITX2, SLC4A11, TGFBI, SLC9D1, ZEB1

## Spinal Neurofibromas
Neurofibromas originating in the spine. (Human Phenotype Ontology, HP_0009735)
Genes: NF1

## Revesz Syndrome (Disorder)
Genes: TINF2

## Collagenous Sprue
Genes: FCGR2A, FCGR2B, FCGR2C, HFE, MMP1, MMP3

## Larynx Carcinoma Recurrent
Genes: EPHA3, GABRG2, SMUG1, TNFSF10

## Histiocytosis, Generalized Eruptive
Genes: FIP1L1, PDGFRA

## Rheumatic Disease Of Mitral Valve
Genes: MMP2, MMP9

## Pleomorphic Lobular Carcinoma In Situ Of Breast
Genes: CTNNB1

## Paralytic Ileus
Genes: MTRFR, CLMP, FAH, HMBS

## Myocardial Bridging
Genes: CAD, VPS51

## Triosephosphate Isomerase Manchester
Genes: TPI1

## Temporal Lobe Pleomorphic Xanthoastrocytoma
Genes: BRAF, TBX1

## Recurrent Pulmonary Embolism
Genes: LPA, PROS1


Collection: DisGeNET Gene-Disease Associations
